erythropoietin signaling pathway
Rattus norvegicus, Rat Genome Database Pathway Ontology annotations

Erythropoietin (EPO) signaling is crucial for the production of blood cell or erythropoiesis and also plays important roles in wound healing and responses to neural injury. EPO is a glycoprotein hormone and also a cytokine whose receptor belongs to type I cytokine receptor. The pathway engages the Jak-Stat intracellular cascade.

Identifier: PW:0000987
Synonyms: EPO signaling pathway
Parent terms: is a peptide and protein hormone signaling pathway; is a cytokine mediated signaling pathway
Evidence codes: ISO sequence orthology

Genes annotated directly: ISO from PID (34):
Cbl Pik3r1 Vav2 Ptpn6 Mapk8 Shc1 Btk Irs2 Sos1 Stat1 Plcg2 Jak2 Bcl2 Hras Epo Tec Trpc6 Nfkb1 Grb2 Epor Sh2b3 Crkl Rapgef1 Gab1 Ptpn11
Bcl2l1 Stat5a Mapk14 Lyn Socs3 Stat5b Rap1a Inpp5d Plcg1
